Gene set: TG(22:1(13Z)/16:1(9Z)/20:4(8Z,11Z,14Z,17Z))
Species: Homo sapiens
Database: Harmonizome dataset HMDB Metabolites of Enzymes
Link: http://www.hmdb.ca/metabolites/HMDB51556
Set type: metabolite
Association: protein-metabolite associations by manual literature curation
Measurement: association by literature curation

Genes (34):
APOA1, APOA4, APOA5, APOB, APOC3, APOE, CD36, CEL, CES1, CETP, CPT1A, CPT1B, CPT2, DGAT1, DGAT2, LIPA, LIPC, LIPE, LIPF, LIPG, LPL, MGLL, MOGAT1, MOGAT2, MOGAT3,
MTTP, P4HB, PLB1, PNLIP, PNLIPRP1, PNLIPRP2, PNPLA3, PNPLA4, SLC27A1
